Organism: Homo sapiens
Source: Enrichr library Rummagene transcription factors
Set type: gene sets mined from supplementary tables of open-access papers
Resource: https://rummagene.com/

Genes (24):
BFSP1, CEP41, CHAC2, DLX1, FAM78A, GABRG2, GEMIN6, HS3ST1, KIF11, KLHL23, KYNU, PFAS, PTGER2, RFC3, RUNX3, SLC20A1, SLC5A6, SOX12, ST6GALNAC4, SUOX, TBXAS1, TIMM10, TSPAN15, TUBG1

Gene set: PMC4495416-srep12003-s1.pdf-46-HOXA11 HOXA11
Study: PMC4495416
